Organism: Caenorhabditis elegans
Source: WormBase phenotype annotations

Genes whose perturbation gives this phenotype (22):
- apr-1 (Adenomatous polyposis coli protein;Adenomatous polyposis coli protein-related protein 1): (allele) WBPaper00003991
- die-1 (C2H2-type domain-containing protein): (RNAi) WBPaper00056424
- pal-1 (Homeobox protein pal-1): (RNAi) WBPaper00056424
- dsh-2 (DiSHevelled related): (RNAi) WBPaper00056424
- gapr-1 (Rho-GAP domain-containing protein): (RNAi) WBPaper00056424
- elt-1 (GATA-type domain-containing protein;Transcription factor elt-1): (RNAi) WBPaper00056424
- T21E12.6 (ncRNA): (allele) WBPaper00066495
- arx-1 (Actin-related protein 3): (RNAi) WBPaper00056424
- pop-1 (Protein pop-1): (RNAi) WBPaper00056424
- mom-2 (Protein mom-2): (RNAi) WBPaper00056424
- arx-3 (Actin-related protein 2/3 complex subunit): (RNAi) WBPaper00056424
- tiam-1 (DH domain-containing protein): (allele) WBPaper00066495
- hmr-1 (Cadherin-related hmr-1): (RNAi) WBPaper00056424
- T21E12.5 (Guided entry of tail-anchored proteins factor 1): (allele) WBPaper00066495
- aps-1 (AP complex subunit sigma): (RNAi) WBPaper00056424
- unc-5 (Netrin receptor unc-5): (allele) WBPaper00066495
- mig-5 (Segment polarity protein dishevelled homolog mig-5): (allele) WBPaper00028396
- lin-26 (Transcription factor lin-26): (RNAi) WBPaper00056424
- lag-1 (Suppressor of hairless protein homolog): (RNAi) WBPaper00056424
- aph-1 (Gamma-secretase subunit aph-1): (RNAi) WBPaper00056424
- gex-2 (Cytoplasmic FMR1-interacting protein homolog): (RNAi) WBPaper00056424
- ulp-2 (Ubiquitin-like protease 2;Ubiquitin-like protease family profile domain-containing protein): (RNAi) WBPaper00048594

Phenotype: dorsal intercalation defective
Animals exhibit defects in the generation of the dorsal epithelial sheet, which entails distinct cell shape changes and movements to affect the interdigitation of two rows of dorsal cells resulting in a single row of cells across the dorsal midline.
Identifier: WBPhenotype:0001907
Parent terms: is a hypodermis development variant
